Organism: Gallus gallus
Source: Gene Ontology annotations
Aspect: biological process
Evidence codes: IBA biological aspect of ancestor

Genes annotated directly (1):
- CLDN19 (claudin 19): involved in, IBA

Further genes annotated to more specific terms (18):
ECT2, MPP7, MPDZ, PAK2, CDH5, DLG1, GRHL2, PECAM1, CLDN5, POF1B, PATJ, MARVELD2, TBCD, CLDN11, OCLN, SLC39A9, MARVELD3, MICALL2

GO term: tight junction organization
A process that is carried out at the cellular level which results in the assembly, arrangement of constituent parts, or disassembly of a tight junction. A tight junction seals cells together in an epithelium in a way that prevents even small molecules from leaking from one side of the sheet to the other.
Identifier: GO:0120193
Synonyms: occluding cell junction organization; occluding junction organization
Parent terms: is a cell-cell junction organization
Child terms with annotated genes: tight junction assembly (18)
